Organism: Homo sapiens
Source: Rat Genome Database disease ontology annotations
Evidence codes: IAGP association of genotype and phenotype

Genes annotated directly (1):
- WAC (WW domain containing adaptor with coiled-coil): IAGP from ClinVar; IAGP from OMIM; IAGP from ClinVar PMID:23033978; 3 more

Disease: DeSanto-Shinawi syndrome
A syndrome that is characterized by global developmental delay apparent in infancy or early childhood and associated with characteristic dysmorphic facial features, such as broad forehead, depressed nasal bridge with bulbous nasal tip, and deep-set eyes and that has material basis in heterozygous mutation in the WAC gene on chromosome 10p11 or deletion at chromosome 10p12-p11.
Identifier: DOID:0081126
Synonyms: DESANTO-SHINAWI SYNDROME DUE TO WAC POINT MUTATION; DESSH; developmental delay, behavioral abnormalities, facial dysmorphism, and ocular abnormalities; Facial dysmorphism-developmental delay-behavioral abnormalities syndrome due to 10p11.21p12.31 microdeletion; Facial dysmorphism-developmental delay-behavioral abnormalities syndrome due to WAC point mutation; WAC-RELATED CONDITION
Parent terms: is a autosomal dominant disease; is a syndrome; is a Muscle Hypotonia; is a Developmental Disabilities; is a Eye Abnormalities; is a Craniofacial Abnormalities
